Organism: Rattus norvegicus
Source: Gene Ontology annotations
Aspect: biological process
Evidence codes: ISO sequence orthology

Genes annotated directly (1):
- Usp9x (ubiquitin specific peptidase 9, X-linked): acts upstream of or within, ISO

Further genes annotated to more specific terms (2):
Dll1, Kif14

GO term: cerebellar cortex structural organization
The process that contributes to the act of creating the structural organization of the cerebellar cortex. This process pertains to the physical shaping of a rudimentary structure. The cerebellar cortex is a thin mantle of gray matter that covers the surface of each cerebral hemisphere. It has a characteristic morphology with convolutions (gyri) and crevices (sulci) that have specific functions. Six layers of nerve cells and the nerve pathways that connect them comprise the cerebellar cortex. Together, these regions are responsible for the processes of conscious thought, perception, emotion and memory as well as advanced motor function.
Identifier: GO:0021698
Synonyms: cerebellar cortex structural organisation
Parent terms: is a anatomical structure arrangement; part of cerebellar cortex morphogenesis
Child terms with annotated genes: cerebellar granular layer structural organization (1); cerebellar Purkinje cell layer structural organization (2)
